Organism: Homo sapiens
Source: miEAA, NPInter mature

microRNAs (3):
hsa-miR-296-3p hsa-miR-338-3p hsa-miR-93-3p

microRNA set: TELO2
